Gene list: KCNJ11
Species: Homo sapiens
Database: Harmonizome dataset Pathway Commons Protein-Protein Interactions
Description: potassium channel, inwardly rectifying subfamily J, member 11. Potassium channels are present in most mammalian cells, where they participate in a wide range of physiologic responses. The protein encoded by this gene is an integral membrane protein and inward-rectifier type potassium channel. The encoded protein, which has a greater tendency to allow potassium to flow into a cell rather than out of a cell, is controlled by G-proteins and is found associated with the sulfonylurea receptor SUR. Mutations in this gene are a cause of familial persistent hyperinsulinemic hypoglycemia of infancy (PHHI), an autosomal recessive disorder characterized by unregulated insulin secretion. Defects in this gene may also contribute to autosomal dominant non-insulin-dependent diabetes mellitus type II (NIDDM), transient neonatal diabetes mellitus type 3 (TNDM3), and permanent neonatal diabetes mellitus (PNDM). Multiple alternatively spliced transcript variants that encode different protein isoforms have been described for this gene. [provided by RefSeq, Oct 2009] (NCBI Entrez Gene Database, 3767)
Link: http://www.ncbi.nlm.nih.gov/gene/3767
Set type: interacting protein
Association: protein-protein associations from low-throughput or high-throughput protein-protein interaction data
Measurement: association by data aggregation

Genes (22):
PRKACB, CACNA2D2, KCNJ8, LDHA, UBC, RAPGEF3, CAMK2D, ABCC9, CACNB3, PRKACA, CACNB2, AP2M1, CACNA1D, GNAI2, CACNA1C, YWHAB, PRKACG, ABCC8, ANK2, RAPGEF4, GNAI1, KCNJ2
